# Interneuron-selective cell, Brain

Organism: Mus musculus
Source: CellMarker 2.0
Tissue: Brain
Condition: normal

Marker genes (24):
- Bcar3 (breast cancer anti-estrogen resistance 3): single-cell sequencing (PMID 28942923)
- Celsr3 (cadherin, EGF LAG seven-pass G-type receptor 3): single-cell sequencing (PMID 28942923)
- Chrna4 (cholinergic receptor, nicotinic, alpha polypeptide 4): single-cell sequencing (PMID 28942923)
- Cpox (coproporphyrinogen oxidase): single-cell sequencing (PMID 28942923)
- Cracdl (capping protein inhibiting regulator of actin like): reported as 2010300C02Rik; single-cell sequencing (PMID 28942923)
- Dlgap3 (DLG associated protein 3): single-cell sequencing (PMID 28942923)
- Dok7 (docking protein 7): single-cell sequencing (PMID 28942923)
- Egfr (epidermal growth factor receptor): single-cell sequencing (PMID 28942923)
- Kcnh3 (potassium voltage-gated channel, subfamily H (eag-related), member 3): single-cell sequencing (PMID 28942923)
- Lrrc3b (leucine rich repeat containing 3B): single-cell sequencing (PMID 28942923)
- Miat (myocardial infarction associated transcript (non-protein coding)): single-cell sequencing (PMID 28942923)
- Npy2r (neuropeptide Y receptor Y2): single-cell sequencing (PMID 28942923)
- Nr2e1 (nuclear receptor subfamily 2, group E, member 1): single-cell sequencing (PMID 28942923)
- Ostf1 (osteoclast stimulating factor 1): single-cell sequencing (PMID 28942923)
- Ptms (parathymosin): single-cell sequencing (PMID 28942923)
- Rasd2 (RASD family, member 2): single-cell sequencing (PMID 28942923)
- Rgs16 (regulator of G-protein signaling 16): single-cell sequencing (PMID 28942923)
- Rprm (reprimo, TP53 dependent G2 arrest mediator candidate): single-cell sequencing (PMID 28942923)
- Sema5b (sema domain, seven thrombospondin repeats (type 1 and type 1-like), transmembrane domain (TM) and short cytoplasmic domain, (semaphorin) 5B): single-cell sequencing (PMID 28942923)
- Slc12a4 (solute carrier family 12, member 4): single-cell sequencing (PMID 28942923)
- St3gal1 (ST3 beta-galactoside alpha-2,3-sialyltransferase 1): single-cell sequencing (PMID 28942923)
- Tpbg (trophoblast glycoprotein): single-cell sequencing (PMID 28942923)
- Unc5a (unc-5 netrin receptor A): single-cell sequencing (PMID 28942923)
- Wscd2 (WSC domain containing 2): single-cell sequencing (PMID 28942923)

Cell Ontology: CL:0000099
Papers: Transcriptional Architecture of Synaptic Communication Delineates GABAergic Neuron Identity. Cell 2017 (PMID 28942923)
